systemic juvenile rheumatoid arthritis
Mus musculus, Rat Genome Database disease ontology annotations

A rheumatoid arthritis that involves an autoimmune disease onset in children under 16 which attacks the healthy cells and tissue of located in joint.

Identifier: DOID:676
Synonyms: juvenile arthritis; JUVENILE ARTHRITIS DUE TO DEFECT IN LACC1; Juvenile-Onset Still's Disease; Juvenile Onset Still Disease; juvenile rheumatoid arthritis; Still's disease
Parent terms: is a rheumatoid arthritis
Child terms with annotated genes: Juvenile Pauciarticular Chronic Arthritis (1)
Evidence codes: IMP mutant phenotype; ISO sequence orthology

Genes annotated directly (157):
- Dapk1: ISO from CTD PMID:19565504
- Lacc1: ISO from OMIM; ISO from ClinVar PMID:25741868
- Gmpr: ISO from CTD PMID:19565504
- Igf1r (insulin-like growth factor I receptor): ISO from CTD PMID:19565504
- Slc22a16: ISO from CTD PMID:19565504
- Mif: ISO from CTD | susceptibility, ISO from OMIM
- Cxcl3 (C-X-C motif chemokine ligand 3): ISO from CTD PMID:19565504
- Slc11a1: ISO PMID:10857800; ISO from CTD PMID:16597321
- Crp (C-reactive protein, pentraxin-related): ISO PMID:22885951
- Klf4: ISO from CTD PMID:19565504
- Cd14: ISO from CTD PMID:19565504
- Ndel1: ISO from CTD PMID:19565504
- Stat3: ISO from CTD PMID:19565504
- Kat6b: ISO from CTD PMID:19565504
- Sh3bgrl2: ISO from CTD PMID:19565504
- H2-Eb1 (histocompatibility 2, class II antigen E beta): ISO PMID:10457895; ISO PMID:19908388
- Hfe (homeostatic iron regulator): ISO PMID:16047841
- Nr4a2: ISO from CTD PMID:19565504
- Pacsin2 (protein kinase C and casein kinase substrate in neurons 2): ISO from CTD PMID:19565504
- Hbegf: ISO from CTD PMID:19565504
- Mir22hg: ISO from CTD PMID:19565504
- Gp1bb (glycoprotein Ib, beta polypeptide): ISO from CTD PMID:19565504
- Ddx3x: ISO from ClinVar PMID:25741868
- Il1a: ISO PMID:8162643
- Aqp9: ISO from CTD PMID:19565504
- Rhobtb1: ISO from CTD PMID:19565504
- Ctla4 (cytotoxic T-lymphocyte-associated protein 4): ISO from CTD PMID:19565504
- Plod2 (procollagen lysine, 2-oxoglutarate 5-dioxygenase 2): ISO from CTD PMID:19565504
- Elf2: ISO from CTD PMID:19565504
- Nrg1: ISO from CTD PMID:19565504
- Stim1: ISO from CTD PMID:19565504
- Tnfrsf13b: ISO from ClinVar PMID:17697196
- Adcy7: ISO from CTD PMID:19565504
- H2ac13: ISO from CTD PMID:19565504
- Kcnj15 (potassium inwardly-rectifying channel, subfamily J, member 15): ISO from CTD PMID:19565504
- C9orf72: ISO from CTD PMID:19565504
- Fcgr1: ISO from CTD PMID:19565504
- Wwox: ISO from CTD PMID:19565504
- Acp3: ISO from CTD PMID:19565504
- Alox12: ISO from CTD PMID:19565504
- Itgb5: ISO from CTD PMID:19565504
- Camsap1: ISO from CTD PMID:19565504
- Herpud2: ISO from CTD PMID:19565504
- Kras: ISO from CTD PMID:19565504
- Fosb: ISO from CTD PMID:19565504
- Kif11: ISO from ClinVar PMID:22284827
- Ms4a4a: ISO from CTD PMID:19565504
- Msn: ISO from CTD PMID:19565504
- Ciita: susceptibility, ISO PMID:17661914
- B4galt5: ISO from CTD PMID:19565504
- Selp (selectin, platelet): severity, ISO PMID:21124648
- Egr1: ISO from CTD PMID:19565504
- Jmjd1c: ISO from CTD PMID:19565504
- Smad3: ISO from CTD PMID:19565504
- Il2: ISO PMID:21859687
- Slc26a2: susceptibility, ISO PMID:17393463
- Lpp: ISO from CTD PMID:19565504
- Pros1: ISO from CTD PMID:19565504
- Tnfaip6: ISO from CTD PMID:19565504
- Cxcr4: ISO from CTD PMID:19565504
- Thbs1: ISO from CTD PMID:19565504
- Myzap: ISO from CTD PMID:19565504
- Pcyt1b: ISO from CTD PMID:19565504
- Crem: ISO from CTD PMID:19565504
- Pik3ca: ISO from ClinVar PMID:22729224
- Clu: ISO from CTD PMID:19565504
- Sh2d2a: ISO PMID:15129233
- Lilra5 (leukocyte immunoglobulin-like receptor, subfamily A (with TM domain), member 5): ISO from CTD PMID:19565504
- Gstt1: susceptibility, ISO PMID:18328165
- Hspd1: ISO PMID:8255671
- Pgm5: ISO from CTD PMID:19565504
- Etv6: ISO from CTD PMID:19565504
- Ube2e1: ISO from CTD PMID:19565504
- Bltp3b: ISO from CTD PMID:19565504
- Fosl2: ISO from CTD PMID:19565504
- Fchsd2 (FCH and double SH3 domains 2): ISO from CTD PMID:19565504
- Asap1: ISO from CTD PMID:19565504
- Cxcl1: ISO from CTD PMID:19565504
- Tubb2a: ISO from CTD PMID:19565504
- Il6: ISO from CTD; ISO from OMIM; ISO PMID:9489833
- Sipa1l1: ISO from CTD PMID:19565504
- Cxcr2: ISO from CTD PMID:19565504
- Plk2: ISO from CTD PMID:19565504
- R3hdm2: ISO from CTD PMID:19565504
- Cd8b1: ISO from CTD PMID:19565504
- Stab1: ISO from CTD PMID:19565504
- Slc2a3: ISO from CTD PMID:19565504
- Plaur (plasminogen activator, urokinase receptor): ISO from CTD PMID:19565504
- Tfpi: ISO from CTD PMID:19565504
- Mtss1: ISO from CTD PMID:19565504
- Mad1l1 (MAD1 mitotic arrest deficient 1-like 1): ISO from CTD PMID:19565504
- Ido1: IMP PMID:26914138
- Cttn: ISO from CTD PMID:19565504
- Ptpn22: ISO PMID:15934099
- Map2: ISO from CTD PMID:19565504
- Mex3c: ISO from CTD PMID:19565504
- Ttll5: ISO from CTD PMID:19565504
- Treml1: ISO from CTD PMID:19565504
- Fbn1: ISO from ClinVar PMID:25741868
- Fam20a: ISO from CTD PMID:19565504
- Rasgef1b: ISO from CTD PMID:19565504
- H2-Ab1: ISO PMID:10457895
- Olr1: ISO from CTD PMID:19565504
- Egf: ISO from CTD PMID:19565504
- Gadd45a: ISO from CTD PMID:19565504
- Acrbp: ISO from CTD PMID:19565504
- Areg: ISO from CTD PMID:19565504
- Faxdc2: ISO from CTD PMID:19565504
- Per1: ISO from CTD PMID:19565504
- Rere (arginine glutamic acid dipeptide (RE) repeats): ISO from CTD PMID:19565504
- Dysf: ISO from CTD PMID:19565504
- Dusp4: ISO from CTD PMID:19565504
- Neat1: ISO from CTD PMID:19565504
- Ankrd9: ISO from CTD PMID:19565504
- Nr4a3: ISO from CTD PMID:19565504
- Rbm47: ISO from CTD PMID:19565504
- Maml2: ISO from CTD PMID:19565504
- Cald1: ISO from CTD PMID:19565504
- Cmtm2b: ISO from CTD PMID:19565504
- Etnk1: ISO from CTD PMID:19565504
- Mapk1: ISO from CTD PMID:19565504
- Akap19: ISO from CTD PMID:19565504
- Btg3: ISO from CTD PMID:19565504
- Il1rn: ISO from CTD PMID:19565504
- Il6ra: treatment, ISO PMID:18358927
- Ddit3: ISO from CTD PMID:19565504
- Wasf3: ISO from CTD PMID:19565504
- Tnik: ISO from CTD PMID:19565504
- Sik1 (salt inducible kinase 1): ISO from CTD PMID:19565504
- Tcf7l2: ISO from CTD PMID:19565504
- Btg1: ISO from CTD PMID:19565504
- Rnf103: ISO from CTD PMID:19565504
- Dusp2: ISO from CTD PMID:19565504
- Ube3c: ISO from CTD PMID:19565504
- Fos: ISO from CTD PMID:19565504
- Itga2b: ISO from CTD PMID:19565504
- Bend2: ISO from CTD PMID:19565504
- Zfc3h1: ISO from CTD PMID:19565504
- Ccr5: ISO PMID:16775617
- Maff: ISO from CTD PMID:19565504
- Avl9: ISO from CTD PMID:19565504
- Tfdp1: ISO from CTD PMID:19565504
- Thbd: ISO PMID:15209962
- Dusp1: ISO from CTD PMID:19565504
- Osm: ISO from CTD PMID:19565504
- Zfand3: ISO from CTD PMID:19565504
- H2-Aa: ISO PMID:10457895; ISO PMID:19811310
- Gng11: ISO from CTD PMID:19565504
- H2bc8: ISO from CTD PMID:19565504
- Jun: ISO from CTD PMID:19565504
- Kdm4c: ISO from CTD PMID:19565504
- Cd83: ISO from CTD PMID:19565504
- Tnfaip8 (tumor necrosis factor, alpha-induced protein 8): ISO from CTD PMID:19565504
- C8b: ISO from CTD PMID:7980680
- Mbl2 (mannose-binding lectin (protein C) 2): ISO PMID:18334024
- Aopep: ISO from CTD PMID:19565504
- Foxp1: ISO from CTD PMID:19565504

Shown not to apply (2):
- Ccr5 : no association, ISO PMID:17565662
- Ciita : no association, ISO PMID:16426246
